Organism: Aspergillus nidulans FGSC A4
Source: Gene Ontology annotations
Aspect: molecular function
Evidence codes: IBA biological aspect of ancestor; IEA electronic annotation

Genes annotated directly (1):
- ANIA_04793: enables, IBA; IEA

GO term: aspartate-semialdehyde dehydrogenase (NADP+) activity
Catalysis of the reaction: L-aspartate 4-semialdehyde + NADP+ + phosphate = 4-phospho-L-aspartate + H+ + NADPH.
Identifier: GO:0004073
Parent terms: is a oxidoreductase activity, acting on the aldehyde or oxo group of donors, NAD or NADP as acceptor
